Organism: Homo sapiens
Source: Harmonizome dataset ENCODE Transcription Factor Binding Site Profiles (part 3 of 3)
Set type: transcription factor binding site profile
Association: gene-transcription factor binding site profile associations by binding of transcription factor near transcription start site of gene in cell line
Measurement: transcription factor DNA-binding by ChIP-seq

Genes, continued:
RDH10, RDH11, RDH13, RDH14, RDH5, RECQL4, RECQL5, REEP5, REL, RELA, RELL2, RELT, REPIN1, REPS1, RER1, RERE, RERG, REST, RETREG2, RETREG3, RETSAT, REV1, REV3L, REX1BD, REXO4,
RFC2, RFC3, RFC4, RFESD, RFT1, RFWD3, RFX3, RFXANK, RFXAP, RGL1, RGL2, RGS10, RGS5, RGS6, RGS9BP, RHBDD1, RHBDD3, RHBDF1, RHEB, RHOA, RHOB, RHOBTB3, RHOD, RHOF, RHOT2,
RHOV, RIC1, RIC8A, RICTOR, RIDA, RIF1, RILP, RIMKLB, RIMOC1, RING1, RINT1, RIOK1, RIOK2, RIOX1, RIPK2, RIPK4, RIT1, RITA1, RLF, RLIG1, RMC1, RMDN1, RMDN3, RMI1, RMI2,
RMND1, RMND5B, RMP64, RMRP, RNASE4, RNASEH1, RNASEH2A, RNASEH2B, RNASEH2C, RNASEK, RNASEK-C17orf49, RNASET2, RND1, RND3, RNF10, RNF103, RNF11, RNF113A, RNF114, RNF115, RNF121, RNF13, RNF130, RNF135, RNF138P1,
RNF139, RNF144B, RNF146, RNF149, RNF151, RNF166, RNF167, RNF168, RNF169, RNF181, RNF19A, RNF19B, RNF207, RNF213, RNF216P1, RNF223, RNF25, RNF31, RNF32, RNF32-DT, RNF34, RNF38, RNF4, RNF40, RNF41,
RNF43, RNF44, RNF6, RNF7, RNF8, RNGTT, RNH1, RNLS, RNMT, RNPS1, RNU11, RNU12, RNU4ATAC, RO60, ROCK2, ROGDI, ROMO1, RP9, RPA1, RPA2, RPAIN, RPAP1, RPAP2, RPAP3, RPF1,
RPF2, RPGR, RPIA, RPL10, RPL10A, RPL11, RPL12, RPL13, RPL13A, RPL13AP5, RPL14, RPL15, RPL17, RPL17-C18orf32, RPL18, RPL18A, RPL19, RPL21, RPL21P28, RPL22L1, RPL23, RPL23A, RPL24, RPL26, RPL26L1,
RPL27, RPL27A, RPL28, RPL29, RPL3, RPL30, RPL31, RPL32, RPL34, RPL35, RPL35A, RPL36, RPL36A, RPL36A-HNRNPH2, RPL36AL, RPL37, RPL37A, RPL38, RPL39, RPL4, RPL41, RPL5, RPL6, RPL7, RPL7A,
RPL7L1, RPL8, RPL9, RPLP0, RPLP1, RPN1, RPP25, RPP25L, RPP38, RPP38-DT, RPP40, RPPH1, RPRD1B, RPRD2, RPS10, RPS10-NUDT3, RPS11, RPS12, RPS13, RPS14, RPS15, RPS15A, RPS16, RPS19, RPS2,
RPS20, RPS21, RPS23, RPS24, RPS25, RPS26, RPS27, RPS27A, RPS27L, RPS28, RPS29, RPS3, RPS3A, RPS4X, RPS5, RPS6, RPS6KA3, RPS6KA4, RPS6KA5, RPS6KB2, RPS7, RPS8, RPS9, RPSA, RPTOR,
RPUSD1, RPUSD3, RPUSD4, RRAGA, RRAGC, RRAS, RRBP1, RRM2, RRM2B, RRP1, RRP15, RRP1B, RRP36, RRP8, RSAD1, RSBN1, RSBN1L, RSF1, RSL1D1, RSPH3, RSRC1, RSRC2, RSRP1, RTEL1, RTEL1-TNFRSF6B,
RTF1, RTL10, RTL8A, RTL8B, RTL8C, RTN3, RTN4, RTN4RL1, RTRAF, RUFY1, RUFY2, RUNDC1, RUSC1-AS1, RUSC2, RUSF1, RUVBL2, RWDD1, RWDD2A, RWDD2B, RWDD3, RWDD4, RXRA, RXYLT1, RYK, S100A1,
S100A10, S100A11, S100A13, S100PBP, SAC3D1, SACK1B, SACK1D, SACK1E, SAE1, SAFB, SAFB2, SAMD1, SAMD10, SAMD15, SAMD4B, SAMD8, SAMM50, SAP130, SAP18, SAP30, SAP30BP, SAP30L, SAPCD2, SAR1A, SAR1B,
SARAF, SARNP, SARS1, SARS2, SART1, SART3, SAT1, SAV1, SAXO2, SAXO6, SAYSD1, SBDSP1, SBNO2, SCAF1, SCAF11, SCAF4, SCAF8, SCAI, SCAMP1, SCAMP2, SCAMP3, SCAND1, SCAND2P, SCAND3, SCARB2,
SCARNA13, SCARNA16, SCARNA2, SCCPDH, SCFD1, SCLY, SCNM1, SCO1, SCO2, SCRIB, SCRN2, SCRN3, SCYL1, SCYL3, SDAD1, SDC4, SDCBP, SDCCAG8, SDE2, SDF2, SDF4, SDHA, SDHAF1, SDHAF2, SDHAF4,
SDHAP3, SDHC, SDR39U1, SDSL, SEC11A, SEC13, SEC14L1, SEC16A, SEC22A, SEC22C, SEC23A, SEC23B, SEC23IP, SEC24A, SEC24B, SEC24B-AS1, SEC24C, SEC31A, SEC61A1, SEC61A2, SEC61B, SEC61G, SEC62, SEC63, SECISBP2,
SECISBP2L, SEH1L, SEL1L, SELENBP1, SELENOH, SELENOI, SELENOK, SELENOS, SELENOT, SELENOW, SEMA3C, SEMA3G, SEMA4B, SEMA4C, SENP2, SENP3, SENP3-EIF4A1, SENP5, SENP6, SENP7, SEPHS1, SEPHS2, SEPSECS, SEPTIN11, SEPTIN2,
SEPTIN7, SEPTIN7P2, SEPTIN9, SERAC1, SERBP1, SERF2, SERF2-C15ORF63, SERGEF, SERINC1, SERINC3, SERINC4, SERINC5, SERP1, SERPINB1, SERPINH1, SERPINI1, SERTAD1, SERTAD3, SESN1, SESN2, SET, SETD1A, SETD1B, SETD3, SETD4,
SETD5, SETD6, SETD7, SETD9, SETDB2, SETMAR, SETX, SF1, SF3A1, SF3A2, SF3B1, SF3B2, SF3B3, SF3B4, SF3B6, SFI1, SFN, SFPQ, SFR1, SFSWAP, SFT2D1, SFT2D2, SFT2D3, SFXN1, SFXN2,
SFXN4, SFXN5, SGF29, SGMS1, SGO1, SGO2, SGSH, SGSM2, SGSM3, SGTB, SH2B1, SH3BGR, SH3BGRL3, SH3BP5L, SH3GL1, SH3RF1, SH3YL1, SHARPIN, SHB, SHC1, SHISA2, SHLD2, SHMT1, SHOC2, SHPK,
SIAH2, SIDT2, SIGIRR, SIK1, SIKE1, SIL1, SIN3A, SIN3B, SIPA1, SIPA1L3, SIRAL1, SIRT1, SIRT3, SIRT5, SIRT7, SIVA1, SIX4, SIX5, SKA1, SKA3, SKAP2, SKIC8, SKIL, SKP1, SLAIN2,
SLBP, SLC10A3, SLC11A2, SLC12A2, SLC12A6, SLC15A4, SLC16A1, SLC16A13, SLC16A6, SLC17A5, SLC19A1, SLC19A2, SLC1A5, SLC20A1, SLC24A3, SLC25A10, SLC25A11, SLC25A12, SLC25A14, SLC25A15, SLC25A16, SLC25A19, SLC25A21, SLC25A24, SLC25A28,
SLC25A29, SLC25A3, SLC25A30, SLC25A32, SLC25A35, SLC25A36, SLC25A38, SLC25A39, SLC25A4, SLC25A40, SLC25A42, SLC25A44, SLC25A46, SLC25A5, SLC25A5-AS1, SLC25A51, SLC25A6, SLC26A11, SLC26A2, SLC27A3, SLC27A5, SLC29A2, SLC29A3, SLC2A1, SLC2A11,
SLC2A13, SLC2A4RG, SLC30A1, SLC30A6, SLC30A9, SLC31A1, SLC31A2, SLC33A1, SLC33A2, SLC35A1, SLC35A2, SLC35A4, SLC35A5, SLC35B1, SLC35B2, SLC35B3, SLC35C1, SLC35E1, SLC35E3, SLC35F5, SLC35F6, SLC35G6, SLC35H1, SLC37A4, SLC38A1,
SLC38A10, SLC38A12, SLC38A2, SLC38A6, SLC38A9, SLC39A1, SLC39A10, SLC39A13, SLC39A6, SLC39A9, SLC3A2, SLC41A1, SLC43A2, SLC44A1, SLC50A1, SLC52A2, SLC5A3, SLC5A6, SLC60A2, SLC61A1, SLC66A1, SLC66A3, SLC67A1-AS, SLC67A2, SLC6A14,
SLC6A6, SLC71A1, SLC75A1, SLC7A2, SLC7A5P2, SLC7A6, SLC7A6OS, SLC9A1, SLC9A3-OT1, SLC9A8, SLC9B1, SLC9D1, SLCO4A1, SLF2, SLFN5, SLIRP, SLIT2, SLMO2-ATP5E, SLTM, SLU7, SLX4, SLX4IP, SLX9, SMAD1, SMAD2,
SMAD3, SMAD4, SMAD5, SMAD5-AS1, SMAD6, SMAP1, SMARCA4, SMARCB1, SMARCC1, SMARCC2, SMARCD1, SMARCD2, SMARCE1, SMC2, SMC3, SMC4, SMC5, SMC6, SMCHD1, SMCR8, SMDT1, SMG5, SMG6, SMG7, SMG7-AS1,
SMG8, SMG9, SMIM12, SMIM13, SMIM14, SMIM15, SMIM26, SMIM29, SMIM7, SMIM8, SMNDC1, SMPD2, SMPD4, SMTN, SMUG1, SMURF1, SMURF2, SMYD3, SMYD4, SNAI1, SNAP29, SNAP47, SNAPC1, SNAPC2, SNAPC3,
SNAPC4, SNAPC5, SNAPIN, SND1, SNF8, SNHG1, SNHG10, SNHG11, SNHG12, SNHG15, SNHG20, SNHG29, SNHG3, SNHG32, SNHG4, SNHG5, SNHG6, SNHG7, SNHG8, SNHG9, SNIP1, SNORA10, SNORA11B, SNORA13, SNORA14B,
SNORA16A, SNORA17A, SNORA21, SNORA24, SNORA26, SNORA31, SNORA3A, SNORA44, SNORA48, SNORA50C, SNORA57, SNORA6, SNORA61, SNORA64, SNORA65, SNORA67, SNORA70, SNORA71D, SNORA71E, SNORA78, SNORA7A, SNORA84, SNORA9, SNORD101, SNORD104,
SNORD110, SNORD12B, SNORD12C, SNORD15A, SNORD18A, SNORD1C, SNORD2, SNORD22, SNORD24, SNORD25, SNORD26, SNORD27, SNORD28, SNORD29, SNORD31, SNORD35A, SNORD35B, SNORD36A, SNORD36B, SNORD36C, SNORD42B, SNORD43, SNORD45A, SNORD45C, SNORD46,
SNORD47, SNORD48, SNORD49A, SNORD49B, SNORD4B, SNORD50A, SNORD50B, SNORD54, SNORD55, SNORD58A, SNORD58B, SNORD58C, SNORD59A, SNORD60, SNORD61, SNORD68, SNORD74, SNORD75, SNORD76, SNORD77, SNORD80, SNORD81, SNORD95, SNRNP200, SNRNP27,
SNRNP35, SNRNP40, SNRNP48, SNRNP70, SNRPA, SNRPA1, SNRPB, SNRPB2, SNRPC, SNRPD1, SNRPD2, SNRPD3, SNRPE, SNRPG, SNTB2, SNX1, SNX11, SNX13, SNX14, SNX15, SNX17, SNX18, SNX21, SNX22, SNX27,
SNX29, SNX3, SNX33, SNX4, SNX5, SNX6, SNX7, SOCS1, SOCS2, SOCS3, SOCS4, SOCS7, SOD1, SOD2, SON, SOS1, SOS2, SOX12, SOX13, SOX3, SOX4, SP1, SP110, SP2, SP3,
SPAG4, SPAG5, SPAG5-AS1, SPAG7, SPAG9, SPAST, SPATA17, SPATA2, SPATA20, SPATA2L, SPATA33, SPATA4, SPATA7, SPATS2, SPCS1, SPCS2, SPCS3, SPDL1, SPECC1L, SPEF1, SPEN, SPEN-AS1, SPG11, SPG21, SPG7,
SPHK1, SPHK2, SPICE1, SPIDR, SPIN1, SPIN2B, SPIN3, SPINT2, SPIRE1, SPNS1, SPOPL, SPOUT1, SPPL2A, SPPL3, SPR, SPRED2, SPRTN, SPRYD3, SPRYD4, SPSB1, SPSB2, SPSB3, SPTAN1, SPTBN4, SPTLC1,
SPTLC2, SPTSSA, SPTSSB, SPTY2D1, SQLE, SQOR, SQSTM1, SRA1, SRBD1, SRCAP, SRD5A1, SRD5A3, SREBF1, SREBF2, SREK1, SRF, SRFBP1, SRGAP1, SRI, SRP19, SRP54, SRP68, SRP72, SRP9, SRPK1,
SRPK2, SRR, SRRD, SRRM1, SRRM2, SRRT, SRSF1, SRSF10, SRSF11, SRSF2, SRSF3, SRSF4, SRSF5, SRSF6, SRSF7, SRSF9, SS18, SS18L1, SSB, SSBP1, SSBP2, SSH1, SSH3, SSNA1, SSR1,
SSR3, SSR4, SSR4P1, SSU72, ST13, ST14, ST20, ST20-AS1, ST20-MTHFS, ST3GAL3, ST3GAL5, ST6GALNAC2, ST7L, ST8SIA4, STAG1, STAG2, STAG3L4, STAM, STAM2, STAMBP, STARD10, STARD3, STARD7, STAT1, STAT2,
STAT5B, STAU1, STAU2, STBD1, STC1, STC2, STIL, STIM2, STIP1, STK11, STK11IP, STK16, STK17A, STK17B, STK25, STK26, STK3, STK36, STK38, STK38L, STK4, STK40, STKLD1, STMN1, STMP1,
STN1, STOM, STOML1, STOML2, STPG1, STPG2, STRADA, STRAP, STRIP1, STRN, STRN3, STT3A, STT3B, STUB1, STX10, STX16, STX16-NPEPL1, STX18, STX5, STX6, STX7, STX8, STXBP1, STXBP2, STXBP3,
STXBP4, STXBP5, STYX, STYXL1, SUB1, SUDS3, SUGP1, SUGT1, SUGT1P3, SULT2B1, SUMF1, SUMF2, SUMO2, SUMO3, SUN2, SUOX, SUPT16H, SUPT20H, SUPT3H, SUPT4H1, SUPT5H, SUPT6H, SUPV3L1, SURF1, SURF2,
SURF4, SURF6, SUV39H2, SVBP, SVIL, SVIP, SWI5, SWSAP1, SWT1, SYAP1, SYCE2, SYCE3, SYCP2, SYDE2, SYF2, SYNCRIP, SYNE2, SYNE4, SYNGAP1, SYNGR2, SYNGR4, SYNJ1, SYNM, SYNRG, SYP,
SYPL1, SYS1, SYS1-DBNDD2, SYT10, SYTL2, SYVN1, SZT2, TAB1, TAB2, TACC3, TACO1, TACSTD2, TADA1, TADA3, TAF1, TAF10, TAF11, TAF12, TAF13, TAF15, TAF1A, TAF1B, TAF1C, TAF1D, TAF2,
TAF3, TAF4, TAF5, TAF6, TAF6L, TAF7, TAF8, TAF9, TAF9B, TAFAZZIN, TAGLN2, TAMM41, TANC1, TANGO2, TAOK1, TAOK2, TAOK3, TAPBPL, TARBP1, TARBP2, TARDBP, TARS1, TARS2, TARS3, TAS1R1,
TASOR, TATDN1, TATDN2, TATDN3, TAX1BP1, TAX1BP3, TBC1D10C, TBC1D12, TBC1D13, TBC1D14, TBC1D15, TBC1D17, TBC1D2, TBC1D20, TBC1D22A, TBC1D23, TBC1D25, TBC1D30, TBC1D31, TBC1D5, TBC1D7, TBC1D9, TBC1D9B, TBCB, TBCC,
TBCCD1, TBCD, TBCE, TBCK, TBK1, TBL2, TBL3, TBP, TBX3, TBX6, TCAF1, TCAIM, TCEA1, TCF25, TCHP, TCP1, TCTA, TCTN1, TDG, TDP1, TDP2, TDRD3, TDRKH, TEAD1, TEAD3,
TECPR2, TECR, TEDC1, TEFM, TEN1, TEN1-CDK3, TENT2, TENT4A, TENT4B, TENT5A, TENT5C, TEP1, TERC, TERF1, TERF2, TERF2IP, TEX10, TEX2, TEX22, TEX264, TEX30, TEX9, TFAM, TFAP2C, TFAP4,
TFB2M, TFE3, TFF1, TFG, TFIP11, TFPT, TFRC, TGDS, TGFB1, TGFBR1, TGOLN2, TGS1, THADA, THAP1, THAP11, THAP12, THAP5, THAP6, THAP7, THAP7-AS1, THAP8, THAP9, THBD, THBS1, THEM4,
THEM6, THG1L, THNSL1, THOC1, THOC2, THOC5, THOC6, THOC7, THRB, THSD1P1, THUMPD2, THUMPD3, TIAL1, TIFA, TIGD1, TIGD2, TIGD3, TIGD5, TIGD6, TIGD7, TIMCC, TIMELESS, TIMM10B, TIMM17A, TIMM17B,
TIMM22, TIMM29, TIMM44, TIMM8A, TIMM9, TIMMDC1, TIMP3, TINF2, TIPARP, TIPARP-AS1, TIPIN, TIPRL, TIRAP, TJP1, TJP2, TK1, TKFC, TKT, TLCD1, TLE1, TLE3, TLK2, TLNRD1, TM2D1, TM2D3,
TM7SF2, TM9SF1, TM9SF3, TMA16, TMBIM4, TMBIM6, TMC4, TMCC1, TMCO1, TMCO6, TMED1, TMED10, TMED2, TMED3, TMED4, TMED7, TMED7-TICAM2, TMED8, TMED9, TMEM101, TMEM105, TMEM106B, TMEM107, TMEM11, TMEM116,
TMEM120A, TMEM120B, TMEM121, TMEM123, TMEM126A, TMEM126B, TMEM127, TMEM128, TMEM129, TMEM131, TMEM134, TMEM135, TMEM138, TMEM141, TMEM143, TMEM144, TMEM147, TMEM14A, TMEM14B, TMEM14C, TMEM150A, TMEM161B, TMEM165, TMEM167A, TMEM167B,
TMEM168, TMEM170A, TMEM175, TMEM177, TMEM179B, TMEM18, TMEM183A, TMEM183BP, TMEM184C, TMEM185A, TMEM185B, TMEM186, TMEM187, TMEM192, TMEM198B, TMEM203, TMEM205, TMEM208, TMEM209, TMEM214, TMEM216, TMEM219, TMEM222, TMEM223, TMEM230,
TMEM234, TMEM237, TMEM238, TMEM242, TMEM243, TMEM245, TMEM250, TMEM253, TMEM256, TMEM256-PLSCR3, TMEM258, TMEM260, TMEM263, TMEM267, TMEM268, TMEM35B, TMEM38A, TMEM39A, TMEM39B, TMEM41A, TMEM41B, TMEM42, TMEM43, TMEM44, TMEM50A,
TMEM50B, TMEM60, TMEM62, TMEM63A, TMEM64, TMEM65, TMEM68, TMEM69, TMEM70, TMEM72-AS1, TMEM79, TMEM80, TMEM87A, TMEM87B, TMEM97, TMEM9B, TMF1, TMOD3, TMPO, TMPPE, TMSB10, TMSB4X, TMTC3, TMUB2, TMX1,
TMX2, TMX2-CTNND1, TMX4, TNFAIP8, TNFRSF10A, TNFRSF10A-DT, TNFRSF10B, TNFRSF12A, TNFRSF21, TNFRSF6B, TNK1, TNKS2, TNNC1, TNPO1, TNPO3, TNRC18, TNRC6A, TNS2, TOB1, TOB2, TOB2P1, TOE1, TOM1L1, TOMM20, TOMM22,
TOMM34, TOMM6, TOMM7, TOMM70, TONSL, TOP1, TOP2B, TOP3A, TOP3B, TOP6BL, TOPBP1, TOPORS, TOR1A, TOR1AIP1, TOR1AIP2, TOR1B, TOR2A, TOR3A, TOX4, TP53, TP53BP2, TP53I13, TP53I3, TP53INP1, TP53RK,
TP53TG1, TPBG, TPCN1, TPD52, TPD52L1, TPD52L2, TPI1, TPI1P2, TPK1, TPM1, TPMT, TPP2, TPPP, TPR, TPRA1, TPRKB, TPRN, TPT1, TPX2, TRA2A, TRA2B, TRADD, TRAF1, TRAF2, TRAF3IP2,
TRAF3IP2-AS1, TRAF4, TRAF6, TRAF7, TRAFD1, TRAM1, TRAM2, TRAP1, TRAPPC10, TRAPPC11, TRAPPC12, TRAPPC13, TRAPPC14, TRAPPC2, TRAPPC2L, TRAPPC3, TRAPPC4, TRAPPC6B, TRAPPC9, TRERF1, TREX1, TRIAP1, TRIB1, TRIM13, TRIM23,
TRIM24, TRIM25, TRIM28, TRIM33, TRIM35, TRIM4, TRIM41, TRIM44, TRIM45, TRIM46, TRIM52, TRIM59, TRIM62, TRIM65, TRIM8, TRIO, TRIP11, TRIP4, TRIP6, TRIQK, TRIR, TRIT1, TRMO, TRMT10A, TRMT10C,
TRMT11, TRMT112, TRMT1L, TRMT2A, TRMT2B, TRMT5, TRMT61A, TRMT61B, TRMU, TRNAU1AP, TRNP1, TRNT1, TROAP, TRPC4AP, TRPM7, TRPT1, TRRAP, TRUB2, TSC1, TSC2, TSC22D1, TSC22D2, TSEN15, TSEN2, TSEN34,
TSEN54, TSFM, TSG101, TSGA10, TSLIG1, TSLIG2, TSLIG3B, TSLIG3C, TSNARE1, TSNAX, TSNAX-DISC1, TSNAXIP1, TSPAN15, TSPAN17, TSPAN31, TSPAN4, TSPYL1, TSPYL2, TSPYL5, TSR1, TSR2, TSR3, TSSK3, TSSK6, TSTD1,
TSTD2, TTC1, TTC13, TTC14, TTC16, TTC17, TTC19, TTC21B, TTC23, TTC23L, TTC27, TTC28-AS1, TTC3, TTC31, TTC32, TTC4, TTC41P, TTC5, TTC9C, TTF2, TTI1, TTI2, TTK, TTLL12, TTLL3,
TTLL5, TTPAL, TUBA1A, TUBA1B, TUBA1C, TUBB2A, TUBB3, TUBB4B, TUBG1, TUBGCP2, TUBGCP3, TUBGCP5, TUBGCP6, TUFM, TUFT1, TUG1, TULP3, TUSC1, TUSC2, TUT1, TUT7, TWF1, TWF2, TWNK, TXLNA,
TXLNG, TXN, TXN2, TXNDC11, TXNDC12, TXNDC15, TXNDC16, TXNDC17, TXNDC9, TXNIP, TXNL4A, TXNL4B, TXNRD3, TYK2, TYMS, TYMSOS, TYSND1, TYW1B, TYW2, TYW5, U2AF1, U2AF1L4, U2AF2, U2SURP, UACA,
UBA2, UBA52, UBAC2, UBAC2-AS1, UBALD1, UBAP2, UBAP2L, UBB, UBC, UBE2A, UBE2B, UBE2D1, UBE2D2, UBE2D3, UBE2D4, UBE2F, UBE2F-SCLY, UBE2G1, UBE2G2, UBE2H, UBE2J1, UBE2K, UBE2M, UBE2O, UBE2Q2,
UBE2S, UBE2T, UBE2V1, UBE2V2, UBE2W, UBE2Z, UBE3A, UBE4A, UBE4B, UBFD1, UBIAD1, UBL3, UBL5, UBL7, UBLCP1, UBN1, UBN2, UBP1, UBQLN1, UBQLN2, UBR1, UBR2, UBR3, UBR4, UBR5,
UBR7, UBTD1, UBTD2, UBTF, UBXN1, UBXN2A, UBXN2B, UBXN4, UBXN7, UCHL3, UCHL5, UCK1, UCKL1, UCP2, UEVLD, UFC1, UFL1, UFSP1, UGCG, UGDH, UGGT1, UGGT2, UGP2, UHRF2, ULBP1,
ULK1, ULK2, ULK3, UMPS, UNC119, UNC119B, UNC13B, UNC45A, UNC50, UNC79, UNC93B1, UNK, UPF1, UPF3A, UPF3B, UQCC1, UQCC3, UQCC5, UQCC6, UQCRB, UQCRC2, UQCRFS1, UQCRQ, URB1, URB1-DT,
URGCP, URM1, UROS, USB1, USE1, USF2, USO1, USP1, USP10, USP11, USP15, USP16, USP19, USP20, USP21, USP22, USP24, USP25, USP28, USP3, USP33, USP34, USP35, USP36, USP38,
USP39, USP4, USP40, USP42, USP43, USP45, USP47, USP48, USP53, USP6NL, USP8, USP9X, USPL1, UTP14A, UTP18, UTP23, UTP25, UTP3, UTP4, UTS2B, UXS1, VAC14, VAMP1, VAMP2, VAMP4,
VAPA, VAPB, VASN, VASP, VAX2, VBP1, VCF1, VCL, VCP, VCPKMT, VDAC1, VDAC2, VDAC3, VEGFA, VEZF1, VGF, VGLL4, VHL, VIPAS39, VIRMA, VKORC1, VMA12, VMA21, VMA22, VMP1,
VPS11, VPS13B, VPS13D, VPS16, VPS25, VPS26A, VPS26B, VPS26C, VPS28, VPS33A, VPS37A, VPS37B, VPS37C, VPS39, VPS45, VPS4A, VPS50, VPS53, VPS72, VPS8, VPS9D1, VRK2, VSIG10, VTI1A, VTI1B,
VWA8, WAC, WAPL, WARS1, WARS2, WASHC2A, WASHC4, WASHC5, WASL, WBP1, WBP11, WBP1L, WBP2, WBP4, WDFY1, WDFY2, WDFY3, WDFY3-AS2, WDHD1, WDPCP, WDR1, WDR11, WDR12, WDR20, WDR24,
WDR25, WDR26, WDR27, WDR3, WDR31, WDR33, WDR35, WDR37, WDR4, WDR41, WDR43, WDR44, WDR47, WDR5, WDR53, WDR54, WDR55, WDR5B, WDR6, WDR62, WDR73, WDR74, WDR75, WDR82, WDR83OS,
WDR87, WDR89, WDR90, WDR93, WDR97, WDSUB1, WFDC3, WFS1, WHAMM, WIPF2, WIPI1, WIPI2, WNK4, WRAP53, WRAP73, WRNIP1, WSB1, WTAP, WWC1, WWOX, WWP1, WWP2, WWTR1-AS1, XBP1, XIAP,
XKR8, XKR9, XPA, XPC, XPNPEP1, XPNPEP3, XPO1, XPO4, XPO5, XPO6, XPOT, XPR1, XRCC2, XRCC3, XRCC4, XRCC5, XRCC6, XRN1, XRN2, XRRA1, XTBD1, XXYLT1, XYLT2, YAE1, YAP1,
YARS1, YARS2, YBEY, YBX1, YBX3, YDJC, YEATS2, YEATS4, YIF1A, YIPF2, YIPF3, YIPF4, YIPF5, YIPF6, YJU2B, YKT6, YLPM1, YME1L1, YRDC, YTHDC1, YTHDC2, YTHDF1, YTHDF2, YTHDF3, YWHAB,
YWHAE, YWHAG, YWHAH, YWHAH-AS1, YWHAQ, YWHAZ, YY1, ZACN, ZBED11, ZBED3, ZBED4, ZBED5, ZBED8, ZBED8L, ZBTB1, ZBTB10, ZBTB11, ZBTB14, ZBTB2, ZBTB21, ZBTB24, ZBTB25, ZBTB26, ZBTB3, ZBTB34,
ZBTB35, ZBTB37, ZBTB4, ZBTB42, ZBTB45, ZBTB48, ZBTB49, ZBTB5, ZBTB6, ZBTB7B, ZC2HC1A, ZC3H10, ZC3H12A, ZC3H13, ZC3H14, ZC3H15, ZC3H18, ZC3H3, ZC3H4, ZC3H6, ZC3H7A, ZC3H8, ZC3HAV1, ZC3HC1, ZCCHC10,
ZCCHC14, ZCCHC17, ZCCHC3, ZCCHC4, ZCCHC8, ZCCHC9, ZCRB1, ZCWPW1, ZDHHC12, ZDHHC13, ZDHHC16, ZDHHC17, ZDHHC21, ZDHHC24, ZDHHC3, ZDHHC4, ZDHHC6, ZDHHC7, ZER1, ZFAND1, ZFAND2A, ZFAND2B, ZFAND3, ZFAND5, ZFAND6,
ZFAS1, ZFAT, ZFP1, ZFP14, ZFP3, ZFP36, ZFP36L1, ZFP36L2, ZFP41, ZFP62, ZFP64, ZFP69B, ZFP90, ZFPL1, ZFX, ZFYVE16, ZFYVE21, ZFYVE27, ZGPAT, ZHX1, ZHX1-C8orf76, ZHX2, ZKSCAN1, ZKSCAN2, ZKSCAN5,
ZMAT1, ZMAT3, ZMIZ1, ZMPSTE24, ZMYM2, ZMYM5, ZMYM6, ZMYND12, ZNF101, ZNF114, ZNF12, ZNF133, ZNF14, ZNF140, ZNF142, ZNF143, ZNF148, ZNF174, ZNF18, ZNF180, ZNF181, ZNF184, ZNF195, ZNF2, ZNF207,
ZNF211, ZNF213, ZNF219, ZNF223, ZNF224, ZNF227, ZNF23, ZNF239, ZNF248, ZNF25, ZNF250, ZNF251, ZNF252P, ZNF252P-AS1, ZNF254, ZNF26, ZNF260, ZNF263, ZNF267, ZNF273, ZNF274, ZNF276, ZNF280C, ZNF280D, ZNF281,
ZNF282, ZNF287, ZNF292, ZNF296, ZNF3, ZNF30, ZNF302, ZNF317, ZNF318, ZNF319, ZNF32, ZNF322, ZNF326, ZNF329, ZNF333, ZNF335, ZNF337, ZNF33A, ZNF33B, ZNF34, ZNF341, ZNF346, ZNF354A, ZNF354B, ZNF362,
ZNF367, ZNF37A, ZNF394, ZNF397, ZNF398, ZNF408, ZNF410, ZNF425, ZNF428, ZNF429, ZNF430, ZNF433, ZNF436, ZNF436-AS1, ZNF438, ZNF440, ZNF446, ZNF449, ZNF451, ZNF460, ZNF461, ZNF467, ZNF48, ZNF485, ZNF487,
ZNF488, ZNF490, ZNF496, ZNF497, ZNF500, ZNF507, ZNF511, ZNF517, ZNF518A, ZNF526, ZNF544, ZNF546, ZNF551, ZNF552, ZNF557, ZNF564, ZNF567, ZNF572, ZNF574, ZNF575, ZNF576, ZNF580, ZNF581, ZNF584, ZNF589,
ZNF592, ZNF594, ZNF598, ZNF606, ZNF607, ZNF611, ZNF621, ZNF622, ZNF623, ZNF624, ZNF627, ZNF629, ZNF638, ZNF646, ZNF652, ZNF653, ZNF668, ZNF669, ZNF672, ZNF675, ZNF678, ZNF687, ZNF688, ZNF691, ZNF692,
ZNF695, ZNF696, ZNF697, ZNF7, ZNF70, ZNF700, ZNF703, ZNF706, ZNF707, ZNF709, ZNF721, ZNF724, ZNF74, ZNF740, ZNF746, ZNF747, ZNF75A, ZNF76, ZNF764, ZNF765, ZNF766, ZNF767P, ZNF768, ZNF770, ZNF771,
ZNF775, ZNF777, ZNF778, ZNF780A, ZNF782, ZNF783, ZNF785, ZNF786, ZNF787, ZNF789, ZNF79, ZNF791, ZNF8, ZNF800, ZNF808, ZNF815P, ZNF823, ZNF830, ZNF837, ZNF839, ZNF84, ZNF846, ZNF92, ZNFX1, ZNHIT1,
ZNHIT2, ZNHIT3, ZNHIT6, ZNRD2, ZPR1, ZSCAN16, ZSCAN21, ZSCAN22, ZSCAN25, ZSCAN31, ZSCAN32, ZSCAN9, ZSWIM1, ZSWIM3, ZSWIM5, ZSWIM6, ZSWIM7, ZWILCH, ZWINT, ZXDC, ZYG11B, ZZEF1, ZZZ3

Gene set: PML_MCF-7_hg19_2
